DACT2 (Homo sapiens): relations recorded in curated interaction databases

DACT2 interacts with CAMK2D (BioGRID) [PMID 26186194]; CAMK2G (BioGRID) [PMID 26186194]; CYSRT1 (IntAct/BioGRID) [PMID 32296183]; IQSEC1 (BioGRID) [PMID 33961781]; MLYCD (BioGRID) [PMID 33961781]; PPP4R3A (BioGRID) [PMID 33961781]; RHOU (BioGRID) [PMID 26598620]; SEL1L3 (BioGRID) [PMID 33961781]; SMCHD1 (IntAct/BioGRID) [PMID 30021884]; TKFC (BioGRID) [PMID 33961781]; VHL (BioGRID) [PMID 25825496]; WDR48 (BioGRID) [PMID 33961781]; ZBTB20 (BioGRID) [PMID 33961781].